Finger agnosia
Homo sapiens, Human Phenotype Ontology gene annotations

The examiner identified the inability to name, move, or touch specific fingers.

Identifier: HP:0010525
Parent terms: is a Disturbed sensory perception

Genes with this phenotype in their diseases (6):
- TREM2 (triggering receptor expressed on myeloid cells 2): Early-onset autosomal dominant Alzheimer disease (ORPHA:1020, occasional)
- APP (amyloid beta precursor protein): Early-onset autosomal dominant Alzheimer disease (ORPHA:1020, occasional)
- PSEN1 (presenilin 1): Early-onset autosomal dominant Alzheimer disease (ORPHA:1020, occasional)
- PSEN2 (presenilin 2): Early-onset autosomal dominant Alzheimer disease (ORPHA:1020, occasional)
- TOMM40 (translocase of outer mitochondrial membrane 40): Early-onset autosomal dominant Alzheimer disease (ORPHA:1020, occasional)
- SORL1 (sortilin related receptor 1): Early-onset autosomal dominant Alzheimer disease (ORPHA:1020, occasional)
